PMC3348545-NIHMS263168-supplement-3.pdf-130-CSF1R CSF1R
Homo sapiens, Enrichr library Rummagene kinases

Study: PMC3348545
Set type: gene sets mined from supplementary tables of open-access papers
Resource: https://rummagene.com/

Genes (51):
- ANXA6 (annexin A6)
- ARSI (arylsulfatase family member I)
- ATOX1 (antioxidant 1 copper chaperone)
- CAMK2A (calcium/calmodulin dependent protein kinase II alpha)
- CCDC69 (coiled-coil domain containing 69)
- CD74 (CD74 molecule)
- CDX1 (caudal type homeobox 1)
- CNOT8 (CCR4-NOT transcription complex subunit 8)
- DCTN4 (dynactin subunit 4)
- FAM114A2 (family with sequence similarity 114 member A2)
- FAT2 (FAT atypical cadherin 2)
- FAXDC2 (fatty acid hydroxylase domain containing 2)
- G3BP1 (G3BP stress granule assembly factor 1)
- GALNT10 (polypeptide N-acetylgalactosaminyltransferase 10)
- GEMIN5 (gem nuclear organelle associated protein 5)
- GLRA1 (glycine receptor alpha 1)
- GM2A (ganglioside GM2 activator)
- GPX3 (glutathione peroxidase 3)
- GRIA1 (glutamate ionotropic receptor AMPA type subunit 1)
- HAND1 (heart and neural crest derivatives expressed 1)
- HAVCR1 (hepatitis A virus cellular receptor 1)
- HAVCR2 (hepatitis A virus cellular receptor 2)
- KIF4A (kinesin family member 4A)
- KIF4B (kinesin family member 4B)
- LARP1 (La ribonucleoprotein 1, translational regulator)
- MED7 (mediator complex subunit 7)
- MFAP3 (microfibril associated protein 3)
- MRPL22 (mitochondrial ribosomal protein L22)
- MYOZ3 (myozenin 3)
- NDST1 (N-deacetylase and N-sulfotransferase 1)
- NMUR2 (neuromedin U receptor 2)
- PDGFRB (platelet derived growth factor receptor beta)
- RBM22 (RNA binding motif protein 22)
- RPS14 (ribosomal protein S14)
- SAP30L (SAP30 like)
- SGCD (sarcoglycan delta)
- SLC36A1 (solute carrier family 36 member 1)
- SLC36A2 (solute carrier family 36 member 2)
- SLC36A3 (solute carrier family 36 member 3)
- SLC6A7 (solute carrier family 6 member 7)
- SMIM3 (small integral membrane protein 3)
- SPARC (secreted protein acidic and cysteine rich)
- SYNPO (synaptopodin)
- TCOF1 (treacle ribosome biogenesis factor 1)
- TIMD4 (T cell immunoglobulin and mucin domain containing 4)
- TNIP1 (TNFAIP3 interacting protein 1)
- ZNF486 (zinc finger protein 486)
- ZNF506 (zinc finger protein 506)
- ZNF679 (zinc finger protein 679)
- ZNF722 (zinc finger protein 722)
- ZNF735 (zinc finger protein 735)
